# CDP-diacylglycerol biosynthetic process

Organism: Arabidopsis thaliana
Source: Gene Ontology annotations
Aspect: biological process
Evidence codes: IBA biological aspect of ancestor; IDA direct assay; IEA electronic annotation; IMP mutant phenotype

The chemical reactions and pathways resulting in the formation of CDP-diacylglycerol, CDP-1,2-diacylglycerol, a substance composed of diacylglycerol in glycosidic linkage with cytidine diphosphate.

Genes annotated directly (5):
- CDS2 (cytidinediphosphate diacylglycerol synthase 2): involved in, IBA; IEA
- AT4G26770 (Phosphatidate cytidylyltransferase family protein): involved in, IBA; IEA
- CDS1 (CDP-diacylglycerol synthase 1): involved in, IBA; IEA
- ATS2 (Phospholipid/glycerol acyltransferase family protein): involved in, IDA PMID:14976237; IEA
- AT3G47630 (translocator assembly/maintenance protein): involved in, IMP PMID:36789486; IBA; IEA

Genes annotated directly: involved in, IEA (13):
- LPAT5 (lysophosphatidyl acyltransferase 5)
- GPAT5 (glycerol-3-phosphate acyltransferase 5)
- CDS5 (cytidinediphosphate diacylglycerol synthase 5)
- GPAT7 (glycerol-3-phosphate acyltransferase 7)
- LPAT2 (lysophosphatidyl acyltransferase 2)
- GPAT2 (glycerol-3-phosphate acyltransferase 2)
- LPAT4 (lysophosphatidyl acyltransferase 4)
- GPAT3 (glycerol-3-phosphate acyltransferase 3)
- ATS1
- LPAT3 (lysophosphatidyl acyltransferase 3)
- GPAT8 (glycerol-3-phosphate acyltransferase 8)
- GPAT1 (glycerol-3-phosphate acyltransferase 1)
- CDS4 (cytidinediphosphate diacylglycerol synthase 4)

Identifier: GO:0016024
Synonyms: CDP-diacylglycerol anabolism; CDP-diacylglycerol biosynthesis; CDP-diacylglycerol formation; CDP-diacylglycerol synthesis
Parent terms: is a CDP-diacylglycerol metabolic process; is a glycerophospholipid biosynthetic process
